# posterior polymorphous corneal dystrophy 3

Organism: Caenorhabditis elegans
Source: Alliance of Genome Resources disease annotations
Evidence codes: IEA electronic annotation

A posterior polymorphous corneal dystrophy that has material basis in heterozygous mutation in the ZEB1 gene on chromosome 10p11.22.

Associated genes (1):
- zag-1 (Zinc finger E-box-binding homeobox protein zag-1): implicated via orthology, IEA based on ZEB1 (Hsa)

Identifier: DOID:0110857
Synonyms: PPCD3
Parent terms: is a monogenic disease; is a posterior polymorphous corneal dystrophy
